# ZSCAN31 (zinc finger and SCAN domain containing 31)

Organism: Homo sapiens
Source: ChEA3 tissue library, pancreas
Content: genes co-expressed with the factor in samples of this tissue

Co-expressed genes (300):
FBXO8, ARL6, LYRM2, RABL3, TVP23B, SELENOF, SELENOT, ABHD5, HDHD2, ARL14EP, PLRG1, SRP54, ATP6V1H, PEX2, TMEM38B, SEC23B, RNF13, PEX11A, AF186192.5, ERLEC1, SCOC, KBTBD6, PRMT9, SETMAR, FUNDC2,
TMED2, TMED10, DNAJB9, GHITM, NAA20, MICU2, RNF14, SCPEP1, NKIRAS1, SCP2, ARL1, SLC35G2, RTCB, IFT46, CYP39A1, ANXA7, YIPF5, LURAP1L, COPZ1, ENSA, BBS7, THNSL1, FPGT, ATP6V1C1, MAGEH1,
TMX1, COMMD8, FBXO3, SRPRB, CAPZA2, SSR2, SDF2, CHMP5, PIGF, NECAP1, ARFIP1, TMEM196, RAB18, ALDH9A1, KLHL32, XBP1, SRBD1, SMIM30, OCIAD1, WDR5B, OSTC, TMEM14A, PELO, UFSP2, KRT222,
ZBED8, MAPRE1, RFK, LAMTOR3, PUS3, PYROXD1, MIS12, SSR3, RXYLT1, ZNF252P, ZNF658B, CPNE3, ABC13-48559800H2.2, PON3, TXNDC15, DIRAS2, TMCO1, NAP1L5, RDH11, KRCC1, DPH3, RANBP6, RALYL, BEX5, TSNAX,
ZDHHC2, ATP6V1E1, COX7A2L, TTC4, DNAJC3, IER3IP1, PRELID3B, ZBTB41, ETNK1, HMGCLL1, SELENOK, CD59, NAP1L2, SEC22B, ZNF559, SSR1, NUDT12, PEX7, CDC37L1, PTGFR, KLHL12, KBTBD7, BRK1, GOSR2, EMC2,
KCNJ8, C6orf89, UBE2D4, KHDRBS3, SEC11C, AKAIN1, DHFR2, RAB9B, BBS12, AGA, PLEKHF2, ATP6V1D, ANKEF1, ATP6V0E1, ABCD3, ASAH2B, GSKIP, NDUFA5, YIPF6, TSPYL5, ZNF22, LMBRD2, DSTN, ASNSD1, KCNMB2,
TIGD6, PIGK, UNC50, ZNF24, ZNF501, RXRG, CEP15, CCDC110, PRPF18, GOLPH3L, HADH, MRPS33, CFAP36, MTMR6, RLIG1, GALK2, TRIQK, RAB1A, C1GALT1C1, NUDT16L2P, DYNLT3, SAYSD1, WSB2, AF228730.5, RNFT1,
EIF2B3, PRKAG1, C2orf42, ITFG1, FBXL5, MANF, KRT10-AS1, CTNNA2, NEIL2, KRT40, PPA1, BEND6, NSF, MISO1, SUCLA2, TSR2, TMEM9B, SYBU, TTC5, ENPP4, MAGT1, CIMIP6, FASTKD2, SLC39A9, EID1,
SCCPDH, CMTR2, CNOT7, NDUFAF1, SCAMP1, HNRNPH2, ZMPSTE24, DCTN4, UQCRB, DNAJB14, FAM47E-STBD1, HGD, KICS2, RP11-468E2.1, UFM1, GNPDA2, TPMT, GYG1, HCFC2, APPBP2, ARMCX1, ZNF181, GSR, LMBRD1, TMX4,
GAS2, CHN1, HSD17B4, TMEM17, ATG4A, ACADM, UBE2W, ZNF132, CREM, SMIM7, MBOAT4, HARBI1, RP11-56L13.6, GTF2B, BMP5, ZBTB6, SLC25A46, RPL14, TSPAN12, RNF180, SUSD4, MRPS15P1, DYRK3, RPS6, PEX12,
SCG5, NUDT9, RP11-204M4.2, GRSF1, UGDH, ATP6AP2, ZNF781, TAF13, SLC35A5, AP5M1, ACTR8, NUDT2, RGS22, CMTM6, EDEM3, B3GALNT1, OTULINL, SPCS2, HTATIP2, SHQ1, TYW3, TMEM263, SMU1, LRRC75A, RSL24D1,
COQ10B, ATP6V1A, MKKS, GPR158, CTSL, MSANTD4, EFR3A, PDCL, VPS37A, GLRB, SACM1L, AKTIP, CASD1, MEI4, ACTR10, RIMKLA, ZNF32, TDP2, RPL24, POLK, YIPF1, TYW2, TBC1D23, DBR1, AKR1C1
